Organism: Danio rerio
Source: FishEnrichr library GO Biological Process GeneRIF
Set type: genes linked to the term through PubMed papers that mention both

Genes (9):
- 192346
- diras1a (DIRAS family GTPase 1a)
- diras1b (DIRAS family GTPase 1b)
- dzank1 (double zinc ribbon and ankyrin repeat domains 1)
- mecp2 (methyl CpG binding protein 2)
- neurod1 (neuronal differentiation 1)
- ninl (ninein-like)
- pcdh18b (protocadherin 18b)
- pth4 (parathyroid hormone 4)

Gene set: cell morphogenesis involved in neuron differentiation (GO:0048667)
